# arachidonic acid binding (GO:0050544)

Organism: Homo sapiens
Source: miEAA, GO Annotations indirect mature

microRNAs (106):
hsa-let-7a-5p, hsa-let-7b-5p, hsa-let-7c-5p, hsa-let-7d-5p, hsa-let-7e-5p, hsa-let-7f-5p, hsa-let-7g-5p, hsa-let-7i-5p, hsa-miR-1-3p, hsa-miR-1204, hsa-miR-122-5p, hsa-miR-1236-3p, hsa-miR-125b-2-3p, hsa-miR-125b-5p, hsa-miR-1267, hsa-miR-1268a, hsa-miR-1268b, hsa-miR-1273h-5p, hsa-miR-1304-3p, hsa-miR-130a-3p, hsa-miR-130b-3p, hsa-miR-132-5p, hsa-miR-138-5p, hsa-miR-143-5p, hsa-miR-181c-3p,
hsa-miR-192-5p, hsa-miR-196a-5p, hsa-miR-202-3p, hsa-miR-20a-5p, hsa-miR-20b-5p, hsa-miR-215-5p, hsa-miR-218-5p, hsa-miR-24-3p, hsa-miR-27a-3p, hsa-miR-27b-3p, hsa-miR-3065-3p, hsa-miR-30b-3p, hsa-miR-30c-1-3p, hsa-miR-30c-2-3p, hsa-miR-3120-3p, hsa-miR-3135b, hsa-miR-3145-5p, hsa-miR-3149, hsa-miR-3189-3p, hsa-miR-320e, hsa-miR-335-5p, hsa-miR-338-3p, hsa-miR-342-3p, hsa-miR-3622b-5p, hsa-miR-3664-5p,
hsa-miR-367-5p, hsa-miR-3689a-3p, hsa-miR-3689b-3p, hsa-miR-3689c, hsa-miR-375-3p, hsa-miR-3927-3p, hsa-miR-4252, hsa-miR-4284, hsa-miR-4423-5p, hsa-miR-4457, hsa-miR-4458, hsa-miR-4500, hsa-miR-4639-3p, hsa-miR-4650-3p, hsa-miR-4679, hsa-miR-4701-5p, hsa-miR-4735-5p, hsa-miR-4775, hsa-miR-4794, hsa-miR-5007-5p, hsa-miR-504-3p, hsa-miR-508-5p, hsa-miR-513b-5p, hsa-miR-5192, hsa-miR-519a-3p,
hsa-miR-519b-3p, hsa-miR-519c-3p, hsa-miR-5693, hsa-miR-5698, hsa-miR-585-3p, hsa-miR-588, hsa-miR-590-3p, hsa-miR-619-3p, hsa-miR-634, hsa-miR-6499-3p, hsa-miR-6501-5p, hsa-miR-6515-3p, hsa-miR-664a-5p, hsa-miR-6731-5p, hsa-miR-6779-5p, hsa-miR-6780a-5p, hsa-miR-6788-5p, hsa-miR-6794-3p, hsa-miR-6813-3p, hsa-miR-6814-5p, hsa-miR-6831-5p, hsa-miR-6878-5p, hsa-miR-6890-3p, hsa-miR-744-3p, hsa-miR-744-5p,
hsa-miR-7851-3p, hsa-miR-8057, hsa-miR-8085, hsa-miR-887-5p, hsa-miR-92a-3p, hsa-miR-98-5p
